Organism: Homo sapiens
Source: Rat Genome Database disease ontology annotations (part 2 of 2)
Evidence codes: HEP high-throughput expression pattern; IAGP association of genotype and phenotype; IDA direct assay; IEP expression pattern; IMP mutant phenotype; ISO sequence orthology

Genes annotated directly: IAGP from ClinVar, continued:
LARS1 PPIG SLC30A7 GREB1 DZANK1 UPRT ING5 PHTF1 VPS28 PPP2R1B ZNF711 SLC37A3 EME2 OPTN CHD8 EML3 KLHL41 CCNB2 DDX60L SPTLC1 KCNN4 KCTD20 LIPG HDLBP BTAF1
HADHB DUSP22 TMEM260 CPNE3 DOT1L UBE2J1 CEACAM7 KIAA1549L LHFPL2 ACAD8 ZMYM2 NF2 DECR2 ALG9 NUP153 ART5 GXYLT2 LIMK2 TUBE1 SLC38A12 KLHL26 DSTYK NEDD4 TMEM62 USP34
RTRAF DCBLD1 SF3B3 RPS15A NCKAP1 PTGR1 RBPJ KLK8 ICE1 PHPT1 HOXC12 CPXM1 ZNF785 HELZ BABAM1 TDRD3 ZFP82 DHX9 ACOX3 GSDMD KIF1C PLCH2 TIMM50 CA8 CDC34
MAP4K1 MFSD1 SRPX2 CUL5 PROSER3 ASCC2 AGAP3 HAPLN3 EFEMP1 ZNF532 PAM SEC24C SQLE CACYBP ZNF667 RPL39 USP20 DDAH2 HLA-DRB5 TMEM14A SLC16A4 CSNK2A1 TCTN2 VSIG10 OSGIN2
PTK2 LAIR1 KNL1 TRIM3 SPON1 PLXNA4 NTAQ1 FDX1 TCP1 ZNF652 TSPAN8 TINAG PLXNA3 ALAS1 TRPM7 TMC5 NTNG1 EEA1 MAP7D1 CREB5 TRABD ATG16L1 MRE11 TEX2 MTAP
BBS1 PRKAA1 TRAPPC4 CUL3 POLG PEG10 KHDC4 GGT5 ATRNL1 INTS1 AXIN1 THEM4 SLC43A1 EML4 MYNN COL5A3 ZFPL1 KREMEN1 RNF38 PDPK1 DCAF13 SUPT6H MS4A7 CDH17 PRKCH
SDSL WDR43 MRPS18B SEC22C GPR155 IQCE CHUK GARRE1 RARS1 SCUBE1 CEP135 ZNF236 ITGB6 GLG1 DOCK7 FBXO4 SLC25A3 DPF2 AICDA RIC1 CENPM TMED9 CNOT7 PSMG4 SAMM50
SMURF2 SRGAP3 WDR5 TRPV4 EMG1 QARS1 SETD5 KCNK7 VAT1L ITGAM VPS13C FAM193A TENM3 POLR3GL KATNA1 NOXA1 TRIM16 CPSF3 DDX6 CTIF SENP6 LRIG3 NOC2L WNK2 TASOR2
ZSCAN1 DZIP1L MXI1 FGD6 PCSK9 CYTIP RHBDF1 CCNG2 IMMT EIF6 SIRPG PRUNE2 GIGYF2 CRYBG3 MORF4L1 UBE3C CCDC57 RNF10 IGSF8 VARS2 SLC39A11 DLL1 KRT6B NADSYN1 ACOT11
CCDC125 GCN1 DAB2IP NUP155 GLYCTK GTF2F1 ABI3BP PPIP5K2 SPMIP6 ATOX1 RNF44 USP37 NIN NSUN6 TAMM41 PIAS2 ANKRD18A RGL3 PREPL KAT14 ACSM1 ZCCHC4 ACOT13 GMNN OGFOD3
APPL1 ARFGAP1 RABEPK PIK3AP1 MMP17 HLA-C ISYNA1 UBQLN1 ZBTB40 NUTM2D CTTN IRAG2 FGFR2 ADGRB3 HHAT RBP5 SEPTIN8 GPC6 LAMC3 ETS2 MIR9-3HG AVEN SLC4A8 CNKSR1 TREML2
LMAN2L BRD7 AIFM3 KRIT1 ALDOC XG ATIC ABTB1 PLOD1 SCN2A SIDT1 FBXO11 LARGE2 ZNF354A SARS2 MEGF8 CYB5R3 HLA-B SLC4A7 DDX1 SORBS1 FCRL4 TRPC4AP CRISPLD1 CMIP
GTF3C1 KPNA2 PADI1 PLK2 HABP4 FGF12 RBM10 KLK15 FAM120C NOAZFP ORC2 IFT88 KCNG3 WWTR1 DGKA PPIL4 NARF RNF6 SRSF7 USP16 CCNDBP1 UFSP2 GFM2 TIMM21 TMED10
GALM CHIT1 USP42 SLC37A1 ARHGEF1 CHAF1A ADCK5 TMC4 NAP1L1 INPPL1 HMOX2 ARAP1 ABCB9 GANC GINS1 RBBP6 PPP1R13B RAB26 HNRNPK RAET1L ANKRD27 FNTA NOA1 ZMAT2 PRRC2C
CNTNAP2 RNFT1 ZBTB41 MAGI1 TNPO2 RUMY2 SNX1 SMTN PTPRU TTF2 TPM3 DOP1B UVSSA NBR1 LAYN PLCE1 GNB2 BMP1 SYNDIG1 TAP1 YBX1 UBA2 TIAM2 DYNC1H1 MBOAT2
FER TMTC1 MFSD12 RAD50 ULK2 NR3C2 HSBP1L1 B3GALNT1 GRIP1 CSAD ZNF432 OTOA ESYT2 PLCD3 EML5 KCNN3 LRRC72 TRIM27 DNAH2 TOGARAM1 GABRD GGT1 ACAT1 KIF27 NGEF
PCDH11X RPS6KB1 MYO16 CYP2C18 SLC36A4 JAG1 PPP1R10 MICAL2 GCA STXBP5L FAM81B RNF31 WASHC2A BCLAF1 GTSE1 OR51E1 PIF1 PRRC1 ITPKB ANKAR TMEM259 KLHDC4 RELN ATP8B1 EFR3A
DDB1 EFCAB12 CD58 CCDC116 BACH1 PGM1 TMEM8B BNIP2 AKT1 TIMM44 MAST3 TRERF1 EPG5 PPP1R12A BIRC6 RABEP2 TMCO6 DEAF1 UMODL1 THSD7B HCN3 LRRC27 PALD1 NUP85 SERINC1
RASEF RBL1 CDYL2 SCML4 AOX1 DNASE1 ALDH9A1 ZNF14 TBCD RAB23 POLK ATOSA RTKN NDUFB3 OXNAD1 NAPRT GRB7 MR1 ITPRID2 USP36 CDC37L1 GNPDA2 NDUFS8 AMOT EGFLAM
REM2 LAMA1 TOP2A HELZ2 COPZ1 RPRD1A TMEM205 AGPS HEPH FBXL3 LONP1 POGZ GMIP ICE2 TBC1D5 NCKIPSD MTMR1 MYADM COX6A1 UCHL1 FBXO31 FNBP1 MIX23 PARG TAF3
AKNA GORASP2 PKD1 JAK1 RNF126 BCCIP DHX33 FAM13A NIF3L1 SF3B4 LENG8 CDC25A EP400 N4BP2L2 CD163L1 TGIF1 CPT1A VSTM1 ADD3 PARP12 LOXL2 BCKDK CDCA2 HLA-DMB STXBP2
PIK3CD CSNK2A2 GALT LRRC28 DCAF1 DHX40 CROT TRPC4 ACAN PPP2R2A PIAS4 REPS1 WNK1 LIG3 EML2 LRCH2 ACSS1 NFRKB IL11 RSPH3 DYNLT3 CD83 FZR1 CIAO3 DERL1
USP30 SMARCC1 ELAPOR1 CHSY1 MAP2K3 UBE4A ZSCAN32 PCNX1 ZFHX3 SRSF1 ZRANB2 RBBP7 SLC2A5 CCT3 ZNF319 TXNRD1 PFDN4 GPR35 TTK DNAJC9-AS1 HIPK3 HBS1L ITGB7 PIP5K1C PATL1
CHD5 ANKRD28 ZNF136 PAX3 TBC1D13 NSD2 EPHX2 CATSPERD GOT2 PDIA5 PTPN3 ENAH ANKRD16 MCF2L SLK LOXHD1 PLEKHA6 ERC1 CLSPN SVEP1 ENTPD6 SSC5D FBXO22 REXO1 CCS
RUSF1 CDC42BPB ENGASE VWDE SAP30BP NDUFA10 PLG EPB41L5 TFAP2A MRTFB UEVLD TECPR2 LANCL2 SDK1 PRDM4 LCA5 ZNF681 CRLF3 GGT6 CLEC16A NIPSNAP1 EZR SORBS2 SLC3A2 ADGRE5
TGOLN2 ABCG1 NPC1L1 TIPARP SLC39A10 SLC71A1 HEATR5A C1QTNF12 SIK3 PPIA KATNB1 TTYH1 SLC16A5 SPOPL WDR12 NEURL4 PTPN14 RRP7A ZNF710 PDCD4 ZNF79 ELP1 RPA1 TMEM97 GLS
KBTBD11 CRACR2B ATG2A KMT2C SYNPO EPN2 RBM6 CIC PGBD1 MAPK13 PEAK1 ANO1 CAPS MED30 RWDD4 DGCR8 PLCH1 SRFBP1 IFRD2 PDCD6IP SDAD1 PARD6B SCRIB BRMS1 ZNF207
PAPLN OBSCN PRKDC ADGRF5 IRF1 PRDM9 MZT1 MTRF1L AQP7 GPA33 STAB2 RCC2 PNPLA8 ITGAV AP3D1 IDH1 IRF2 MTHFD2 NUP188 WDR59 EXD3 PLIN4 CMSS1 ZYX KATNBL1
LAMP1 CUL9 ZFAT PDCD10 FAT4 PHYKPL STARD10 TRIM37 HYKK PRICKLE1 TLE4 TMEM109 RNF128 ARK2N LMBRD1 FBXO16 CDH11 RAB27A GPR180 SYNE2 POLN MRNIP ALG11 ELF4 NSRP1
EPC2 ITGB8 NELFB ZNF195 NUTF2 YWHAE CAMK2G ANKRD22 MCTS1 ERAL1 PLEKHA5 ANKRD12 ABCA8 MYO1A PHLPP1 NIP7 CROCC PPP4R3B SESTD1 TCTN3 C11orf58 HM13 KHNYN GSR ASPSCR1
SHCBP1 UBR2 TTC7B DHX36 HSPD1 TMPRSS4 DGLUCY AGK GPN1 COPE KIF13B SKA1 MAN2A2 KLHL20 RMND5A PARD3 LRPPRC APLP1 QTGAL FAM221A SUPV3L1 MLEC MYO5B COQ2 ZNRF3
ANKRD10 SEH1L NDEL1 PCED1A MAGED2 SOX9 CEP170 ATG9A PFKFB2 NDST3 AMPD3 CDC14B CATSPER2 LIMS2 GARNL3 FOXK1 F8 PLCL2 CHN2 ATP5IF1 KCNK6 TLE6 KLC1 SPIDR PKLR
AIM2 CAPG MTMR14 ORC4 LAMC2 TYRO3 RALGAPA2 ELOVL6 CSTF2 SNTN SPATA7 PLCB4 MGAM RGS3 KMT2B CARF TXNL1 ESRRG SPTBN5 NELFE ZFYVE9 ZNF34 MCM4 BTBD7 IFT122
SART3 NAGK HNRNPH3 FOCAD ABLIM1 STARD3 EDA2R VPS13A ZFR UFM1 PALMD MEX3B IFNG SBF2 FAIM2 SEMA6C GLCCI1 ISCU EIF3B STYX MGRN1 SLC9C2 METTL25 ATP5MC3 PRPF40A
TRAIP NECAB3 PAPOLA CRAMP1 ELP3 ZFYVE19 TAF1D ITFG2 SRPRA GSE1 RPL8 UBA6 NEMP1 FCHSD1 ANKRD44 TXNDC17 BAK1 PDK2 CLMN TMCO4 DNA2 NCOA6 CDS1 DDX19A MATN2
HLA-A RPGRIP1L PI4KA HNRNPA2B1 RBM34 TIAM1 PIGN HERC3 ANKRD17 FBRSL1 MYO1B DNAJB12 HNRNPM PRKN ABCA13 P4HA1 EPS15L1 COPB1 PPM1N AKAP6 KIAA0319L CCDC18 RBMX SLAIN2 BRD8
ZZEF1 MKNK1 SMARCD3 NMT1 RNF25 POLB GPHN ATP10D FUS ECD STK32A TMEM167A EXOC6 TRIM24 FLNA NCEH1 PPA1 AHNAK2 GSDMB UTY SH3BGRL C1orf159 FAP TTLL10 MNMIP1
RGS9 FAHD1 GLTP HFM1 PTTG1IP PCMT1 WDR54 CCT4 TEP1 MSS51 NME3 GSDME TRAPPC3L QRSL1 ATP2A2 PPTC7 CCNI FAM163A ADTRP NOP56 AFF1 CHMP4B XPNPEP1 CIZ1 FNDC3B
CCNYL1 DNAJB9 PRSS53 PWP1 OXSR1 APLP2 MANF ERCC6 R3HCC1L SCYL2 COX19 USB1 ECT2 ARFGEF3 SMOC2 PSMC5 METAP1D C9orf78 CRYZ ZNF431 A1CF PATJ CEP162 GNB5 DDX11
COL18A1 LNPK GABPB2 DNAH14 ATF2 CNKSR3 PDE3B MFGE8 NAGPA NAMPT NXF1 FAM120B RECQL5 PTK6 SLFN14 SERGEF TCF7L2 STAB1 ITSN2 SVIP FHIP1A IL6R FBXL19 TCF12 GUCY1B1
ATP6V0B E2F6 CFAP251 LRP1 TRRAP TSEN2 STIM1 ADAMTSL3 GAK TOX APPL2 MIEN1 SLC12A7 PTPRN2 SH3KBP1 SEMA4D LMNA L3MBTL1 SERPINB2 LFNG SPATA13 ELF1 SPIRE2 ECHDC1 RNF2
SULT1A2 MIS12 SEC14L4 MYH11 PHF23 ATPSCKMT TRAF7 FCHO2 SH3GL1 CHST15 AGL RCOR3 TOP1 SPPL3 TAOK3 POFUT1 FAM171B BRI3BP HSPA4L MMP12 SNX29 KLHL2 POF1B MRPS15 AMMECR1L
SLC41A3 RNF20 VSIG4 ZNF354C HMGN2 TP53AIP1 MYH9 ZDHHC3 SLC12A8 IFI6 SLC1A5 UBR7 PSEN1 MUL1 ZEB2 RPL7 MAP6 MASTL ADCK2 MYLIP PRP4K HAUS8 NAT9 NOL11 BEST2
ALAD DSP PPM1F CTRL CHKA BAZ2A PLXNB2 SWT1 C4orf33 QSER1 MUC2 ENC1 FYB2 CCDC69 PPP6C OSTF1 CTSH RAB22A STK31 HLA-DRB1 RAB10 TEDC2 ARHGEF11 ECM1 ZNF676
GSTCD ART3 RNF145 PES1 IMP4 CEP131 FBXO5 AFF4 MRI1 ZMYND8 PDCD5 RAB5C HKDC1 ESPL1 SLC25A12 EIF4G2 PABPC4L SCAPER DNAJC18 SASS6 SREBF2 CRY2 LOXL4 SAMD12 RBM42
PKDCC ADCY4 TBC1D15 FAF2 OAS3 FAM110B RLIG1 UBE2Q1 RTCB ALG6 AP3M1 C7 MINDY2 GALNT8 MRPL17 RBM5 AVIL ANKIB1 NOL9 PPP3CB SHROOM2 TM6SF2 MAP3K15 AGO2 ARID4A
CFAP65 CPEB3 NETO2 RPS6KA6 PIK3IP1 HVCN1 BICRAL ATP8B4 MTOR CEP55 VILL GLDN ZNF224 DNAL4 MEOX2 RHPN2 RAB11B SETD3 SMG7 OIT3 ALDH3B1 MCMBP OCEL1 PTPRK MED24
FANCL PGBD5 MYH10 SEC31A ZNHIT6 WDR19 STXBP5 VIP TSTD2 MEP1A ACSL1 UBAP2 MORC3 MALT1 GIMAP6 CISD1 CRIM1 ARFGEF2 CLCN5 ARHGEF12 PIP5K1A CHORDC1 PTPRN LPCAT1 SMC1B
AXIN2 CRISPLD2 ALOX15B HPS3 SAFB2 SMAD4 APIP KANSL2 RIOK1 MED13L ERRFI1 CNTN3 ODF2L COX7C CYRIB VCL SORL1 KATNIP ETNK2 CFAP91 DDX51 DEPDC1B SLC1A4 P4HB SLC48A1
FCSK TNFRSF10A ADGRL2 NCOR2 TMPRSS2 PDCD11 PCID2 IL7 SREBF1 DTNB DDX50 RPL7A NLRC5 DTL PLSCR1 ADH5 ANKMY1 PRCC PGD TC2N COLEC11 FPGS EPC1 RHBDD1 COL4A5
BCL2L14 EIF4E2 XYLB TMEM132A ABCA5 TTC3 VRK3 MS4A6A KIF24 TRIM26 CTTNBP2 CDC23 EOGT PHF14 CARM1 UACA SLC23A1 GYS1 LGALS3 ZC3H7A WDTC1 HEATR1 TNK1 FAN1 ANO6
CCDC9 FAM32A SMYD3 TERF2IP TTC27 ASAP2 FTSJ3 SGK1 FRS3 ERBIN ZFP37 KYNU FASTKD1 MAGEB2 ABCC3 ARHGAP44 EPYC ZNF410 ZNF512B PLK4 PLEKHM2 ATP5F1A ERMN MCM5 SLC12A9
CEP57L1 CSMD2 PTPN9 EIF4E3 EPS8L2 VEGFB SLIRP TMEM129 FXYD3 LMCD1 TBC1D8 NUCLEOLIN ATP5MC2 ZNF492 PLXDC1 SPOCK1 AMZ2 SENP7 ART4 NUMA1 FBXO9 BDP1 TP53BP1 NLRP3 EPB41L2
SCAF4 TLN1 FADS3 SNX14 ATAD3A TIMMDC1 BIN3 TIMM22 TLE3 SPEN TNFRSF11A SFT2D2 TMCO1 MCOLN3 FAM91A1 FBXW8 DMAC2 TUFM PPOX NOP53 SLC1A3 RALGPS2 PLD2 ARHGAP12 ZNF429
QRICH2 KRT17 SLC35A1 CYP4F2 PLCXD1 SLC16A3 COG4 VARS1 CIRBP TAF1C URB2 MRC2 TRMT44 ZNF687 UBE2Q2 PAX8 ITGA2B FRA10AC1 CCDC124 ALDH4A1 SNX5 DVL2 MLLT10 ATP2B1 SECISBP2L
RSL24D1 MATR3 SNHG12 LARP4 NT5DC1 SMAD1 ENTPD4 BCLAF3 GTF2B GPR108 BLTP2 SLC15A2 THEMIS2 TBX10 ESPNL NR6A1 ATAD2B LRCH4 STARD5 RNF207 DYNC1LI1 TREML1 NASP LRRK2 HEG1
SEMA3B SMARCAL1 ZNF282 CPSF1 KHSRP INTS14 AKR1C1 RPS16 ACAT2 ARRB2 MRPL9 SRP72 SH3BP4 FBXL17 CNOT6L PTH1R HDAC4 RECQL EPS8 HNRNPLL FBXW11 ZMYND15 ZSCAN31 STRIP2 DNAJB14
APAF1 ITGAE RFC4 PHTF2 TIAL1 SKAP2 SP140L CDC25B HNRNPL EPHB1 CRTAM MTMR11 GON4L ASL ATP9B SND1 TARBP2 TONSL SIN3A CMTM4 HDAC11 HSPH1 EPHA3 DNAH3 ERG
PTGDR CRELD2 DMXL1 FXYD1 RIOK3 SETDB1 NR2C2 KIF3A ATP11A FYN PCOLCE2 DDHD1 LANCL3 USP48 ADGRG7 CEP192 PLEKHB1 CFAP69 FBXW7 ANKRD26 GOLT1B REEP4 COPA RASGRF2 TBC1D32
CCDC150 ZNF821 MFSD11 NHSL1 RIPK2 FHIP2A MEGF6 RTF2 B4GALNT4 MEI1 TMEM245 PDE4DIP SLC35F2 MRPS25 STIL YES1 GABRR2 FCGBP ACACB RAB13 MTG2 SRRM1 HDAC5 RECK SNHG16
NXT1 CHMP7 CES2 TM9SF3 SLC35A3 NID2 DHRS12 CELSR1 TARBP1 MKNK2 BANP ANP32E ANXA3 SMARCA5 PAK4 WDFY3 PIMREG MANEA ACAD10 KLHL13 LTF GLMP EHMT1 WDR81 TNFRSF8
ANKMY2 SPATA21 TRMT10B WBP2 PADI2 HNRNPC SNX6 FERMT1 GRK6 KCNV1 SCARB2 NCAPG2 N4BP2 IL17RB GPRIN2 COX8A RAP1B ITPKC NFX1 MED15 ZCCHC14 COMMD10 DNHD1 KRT38 MMP1
ST3GAL1 MYO9A AGO1 BRCC3 NAV2 DHODH ACOT7 ERCC1 TRIM5 NR3C1 CEP112 TESK2 ANKLE2 MRPL47 GABRA3 DIP2B TRIP12 PMFBP1 GPR176 MED12 RPUSD4 TSPAN11 SAMD4A KIF16B ZNF513
ACE2 CEP120 STAC PPM1H HACL1 RBM19 GPHRA UNC93A SH3D19 HMGN3 TRAM1 GULP1 UGCG MCM2 CTNNBL1 NUS1 PCM1 SHKBP1 LGALS2 PCLO DENND5A JMJD1C EMC3 TRIM23 C2CD5
NAP1L4 TAP2 TOP1MT ZBTB7B DIS3 SMC5 ADAMTS16 BRF2 NUP35 EXOC3L4 TULP4 PDK3 GRM8 ESF1 TMCC1 SYT11 GRIK5 BTF3L4 RAB11A ATXN1 CTR9 ITGA3 PGM5 DNAJA3 KDM1B
NGDN RACGAP1 DYNC1LI2 MACO1 NRXN1 VWA7 LGALS9 SUSD3 NDE1 RBM23 PCNX4 AKR1B10 TEAD3 SHC1 HNRNPA1 ACSS3 WSB1 IGSF21 PRPF39 ATP6V1C2 COMMD7 NDUFB5 DNAJB5 CREB1 LSM11
GNA15 RAPGEF5 TWF2 GRIP2 UGGT2 VPS53 ABCC2 DNM1 EXOSC1 TSNAXIP1 BCAS3 FZD6 RIGI SLC12A2 STX2 PER3 ARFRP1 MYO9B FADS2 DHX8 TOM1L1 ZNF304 RB1CC1 IL9R SFMBT1
EHBP1 ATR ZFP69B MAT2B PRKCI CHEK2 HSPBP1 CTSA EEF1G TMTC2 RAB11FIP4 USP9X SLC8A3 SHQ1 ILKAP CCT5 CELF2 HESX1 ANKRD39 NAF1 CD63 ANXA4 SIGLEC5 CANX TCF7L1
MSH4 NRG1 GOLGA2 KRT75 FIBP TOX4 MVK TAF15 POLI PLBD2 SLC13A3 TYROBP PIGR TPO NUP54 TRIO GPBP1 CHID1 THBS2 SLC25A4 ZNF254 ATP5MJ ITIH6 CDK5 GTF2F2
GEMIN6 ARIH2 TXK NBPF4 MED13 GART IPO9 ZNF106 ADAMTS9 LMF2 HADH METRNL LILRB4 PFKP COL19A1 PRIM2 EIF3M GRK5 KLHL36 ATG10 KMT5C SFXN1 CRCP LDLR ARHGEF16
AGGF1 GAS2L3 ARL5A OSBP MTCL2 SGTA GTF3C3 CD68 CPS1 CFAP97 KLK7 NR5A2 TSACC CTDP1 ALDH5A1 RPUSD3 WAC MGLL MYO10 CCT6A LACTB CD160 NUP160 ERCC3 ERAP1
VPS26A MNT SNRPA MSRA PDXDC1 MLIP SHFL TMEM192 CCNH AKT1S1 ANXA13 POLA1 ZNF584 TANC1 HSCB RNGTT TUBG2 EVPL STRBP CCNE1 C5 ZCCHC17 UTP23 FANCD2 HIBADH
DHRS7B LAMB3 MAST2 GPC1 KMT2E CDC42BPG HUWE1 DHX34 WDR36 BPTF SLC12A1 ADGRE3 SEC23B DBN1 CD47 GRID2 ZNF280D GSTM2 TK1 ZNF397 MRPS9 DELE1 CREB3L4 F5 UPF2
ZSWIM8 GPATCH1 PHLDA3 MTCH2 TRIM29 CLSTN3 HK2 POU2F1 MTUS2 PPIF PYGB ARHGAP30 CLK1 ADAMTS15 DOCK5 RSU1 MRPL19 ELL3 WDR62 TDRD6 GPS1 SAAL1 NAA25 ALOX5 PFKFB1
AHCTF1 OSBPL2 MRPL12 FBXW9 FLYWCH1 PTAR1 TMPRSS5 SLC2A1 SLC25A36 DCLK2 G3BP1 COQ6 LYRM1 CFH TRIM17 WDR90 LGR4 BTN3A3 CDH4 ASPHD1 SEMA7A PPL SMU1 ACTR10 ITGA9
FNBP4 GSTM4 SLC35G1 FBH1 PSTK MBOAT7 PAPPA TELO2 MARCHF5 PLCD1 PROM2 BMP5 GLB1L2 TUBGCP3 RCE1 KRI1 TCAIM BCL9L SPINT1 DNAJC7 TRAPPC8 RWDD1 PRKCA CENPP TJP3
GAPVD1 SNF8 NCOA1 MED21 GBA3 RBBP4 PWP2 IPO13 MAP3K10 PIK3R2 ATP1B1 STK24 RIMS1 SNX11 NGLY1 RFC5 MORN1 NABP1 NF1 RIF1 BANK1 PAN2 TOPBP1 SLC20A1 KLHL27
BOD1L1 BBS9 PAFAH1B2 CAPRIN1 CFAP36 MAPRE1 RIPOR3 PLA2G4D E2F5 TPR MSH2 MICAL1 ANKS1A SLC44A4 CACUL1 TAS1R1 CLCN6 ZBTB7A ACACA AGPAT5 TARS1 LRRFIP1 BCL11B MMS19 UGGT1
MUC4 EBF2 APBB2 TIE1 TTI2 TBX18 UGDH SRRM2 PRXL2A ZNF446 BRWD1 COL9A2 MLLT6 TRIM50 METAP2 PODNL1 TACC3 SEC61G PDS5B C2 IFIH1 HYOU1 NEO1 COPS6 ZNF324
POLD2 JMJD4 UNC5A NOX4 GPAM FUBP3 PIK3C2B ENO2 MGA SMUG1 FBXL13 MAP1S PAK1 ACTN1 SCIN ENPP4 RBM25 MIS18BP1 YTHDC2 VCAN TSR3 MST1R FRY SPP1 MUC5B
TFCP2 TPM1 RAD54L LIMS1 MACROD2 KBTBD4 CHAF1B PARP8 FAM169A LMBRD2 KIZ TBX3 RHOA TMEM131 AK2 SYNGR3 CREBBP POGLUT1 ARFIP1 WRAP73 TTC21B ACHE CLASP2 MCEMP1 KDM5B
RSPH4A CNOT1 PACRGL SPTLC2 ATMIN VPS16 CCDC77 FBXL20 USP53 FBXW4 TEPSIN USP7 FGFBP2 DMKN ALOX12B LRRC31 SLCO1B1 CTC1 ARID3B CHD7 ZNF486 CORO2A MRPL37 ELMO1 SCAF11
ATP6V0A2 GNAI2 EPRS1 RNF213 RPL28 MYBL2 ZDHHC17 TASOR ENTR1 DGUOK LGALS9C ACAP3 CRTC1 SOD1 UBR1 PLTP ALCAM KLHDC8B DNAAF9 CAPN5 FKBP9 CPED1 FARP2 PSMA7 HAT1
PLXNC1 TMEM161B SRRT WWC1 ADPRM ATP2C2 HP1BP3 ATXN2L PIWIL2 DCK VPS37C CAMTA1 THOC1 PPAT FSAF1 HEPACAM2 SLC2A12 REV3L PYROXD1 PHF10 UBXN4 ITPR3 EPS8L1 MRPS30 SMPD2
CHRNA10 RETSAT SEC14L2 AZIN1 ZNF43 TRMT9B AHDC1 PRMT7 UIMC1 ELOA RNF19B SEZ6L2 NT5DC2 PTPRB ARL11 BABAM2 FAXDC2 BMF SMS SYTL3 TMEM43 BUD23 AFF3 MAP3K6 TRPM4
DNASE1L1 CCN4 MAP2K5 CIB2 UTP6 CD6 DOCK2 AGR3 BCL3 EIPR1 JARID2 MAP4K5 LPAR3 ZNF317 ZNF407 CXXC4 GGPS1 KPNA4 PGAM5 FBXO33 DHRS13 ADCY7 TXNDC16 PPP2R3B SMYD5
SNAPC4 MAPKAPK3 CRYZL1 AREL1 RNPEPL1 METTL14 ABCA6 PIM1 DGKZ GOLGA4 TSNARE1 MYCBPAP INTS7 PDLIM5 GPI HTT UCP2 DYM EIF2AK4 MCF2L2 DDX5 SRRD PSMA1 EPHA7 HDAC10
ZKSCAN2 GTPBP4 AMPD2 POLQ TJP1 SLIT3 RGS20 DIS3L DIP2A PRPF38B LMO7 MYB SPPL2B MAMDC2 CLNK DNAJC15 RRP1 PGM2L1 NCAM2 KIFC3 CNOT11 CNMD LINC03040 STK33 ABHD6
GRM2 BLTP3B PARPBP RBBP8 HERC2 ATP13A1 P3H2 DNAJC13 UTP20 ADAMTS18 SNX8 IVD NEK3 LEPR DDX54 BSN RAB11FIP1 ARL8B LAT CHRNB1 PTPRA SMARCA2 HPF1 DCAF12 SCGN
TAF1A YPEL3 EMC8 SLC25A28 ICOS CAPN2 DNAJC3 RABL6 RHCE RNF182 IL11RA SELENBP1 POLR3B PARL ARHGAP4 CDK10 EPHB6 TMEM156 HSPA5 ARHGAP10 TANC2 RTTN RXRB ATP6V1A PRMT2IP
IQGAP3 HNF4A NCAPD2 DMBT1 CABIN1 SEPTIN2 COPS3 RASA2 RANBP10 CPNE7 ABCB6 ME3 FIP1L1 COL14A1 MEMO1 DCAF11 TUT7 ARHGEF10L FBXL6 KTN1 SMARCAD1 C6orf62 SPSB2 SEMA5A COL16A1
POLR2G TCF25 PRKCQ SULF1 PLA2G4F TMEM44 KLRC3 HCST ECHS1 SLC9B2 CIMIP6 SFXN3 EPHA10 OXCT1 SNX16 MOB3B CC2D1A PTMA PTCD3 UBE4B TMEM161A MACF1 LSM14A FLVCR2 SIGLEC11
PBRM1 KNTC1 NAPG SCP2 HELLS PPIH POLR3E TAOK1 CR1 VBP1 GRIK4 PSMF1 ARL6IP6 CMPK1 AGBL4 CEP250 POLRMT NPDC1 ARLN MCM8 RSPH9 VMP1 RDH13 HIC2 NAE1
ENTPD5 CEP43 SYNRG DGKD OST4 MTF2 BMAL2 TSPOAP1 CDK17 PTPN18 SASH1 TNPO1 IGF2R PLEKHA1 SLC44A1 PITPNA PLB1 LLGL2 MARF1 YLPM1 HR MARCHF7 NSUN2 PARD3B SLC9B1
CDH1 ZDHHC20 NCOA7 PRLR MAD1L1 LONRF3 CD300LG PLOD3 SLC60A1 PICALM ENTPD2 AACS TNFAIP2 ANKRD13A TRAP1 RPRD1B DESI2 POM121 SLC25A38 HLA-DOA DPY19L1 KDM4A IRX2 TNFAIP3 GCAT
TPTE2 ACSS2 AP1M2 SNRPB2 TM9SF1 SNRNP48 STIP1 DUSP16 ZNF592 CHD1 VWA8 BCL2L12 PRRC2A VIRMA ABCA2 IPO5 P3H4 BICD2 RNF123 SPATA18 MED14 IARS1 ABI3 RABEP1 KIF2A
ITPRIPL2 PIWIL1 INTS6L PCGF5 ZC3H13 SNAPC3 NLRP1 CBX8 KNOP1 MBTD1 TMEM102 STRN3 RANGAP1 LRRC42 RPS2 PTGFRN MUC6 STX4 UBE3B THOP1 MFSD8 B2M LY6S-AS1 RNF41 ZYG11B
YIF1A GZMK RAB6B LRRIQ1 UGP2 SCAF8 GRAMD1B TPMT YWHAH-AS1 LGALS3BP PLEKHA4 RPL10 CNTLN NSUN4 STRN KDM3B SCRN1 ENDOV NBPF1 KLF11 ZNF326 DLGAP2 XPNPEP3 UCK1 DDX46
CLCN7 PPFIBP1 PTMS DCSTAMP ARHGAP42 COG1 MICU3 SFXN2 AASDH GXYLT1 ALKBH8 RHOD ZP3 CMAS PORCN SETX COL21A1 NR1D2 TBL3 DOCK9 NCF4 MIDEAS ATP13A3 SCFD1 ATP11B
AFG2B HSD17B14 NVL ARHGEF26 FANK1 VMA12 SCLT1 UBE2B AMBP RBL2 LGR6 NFKB2 PPFIBP2 INTS3 AGPAT1 ZNFX1 CD3E ITGA8 BCL9 RBM17 AKAP11 PTPRF ETF1 GNS DPP7
LBP CLK3 EPHX1 PRR11 EPN1 UNK NUDT22 CHLSN TTLL12 SEPTIN7 CCDC62 ZNF793 ZDHHC13 EFCAB5 MACROD1 SHPRH METTL8 HPGDS MYO7B FAM149A GRIN2D NPNT NEFM PRDM15 PCGF2
PTPRE MTCH1 PFKFB3 SMURF1 SPATA17 PSMA2 SMCO2 APOBEC3D NAAA CHRAC1 TRIM46 UBASH3B CCZ1 YJU2B RC3H1 PGAP6 PARP4 SBF1 NUGGC RRBP1 HSPG2 LRRC45 BLOC1S2 WWP1 CNTNAP5
MAP4K4 EXOC6B BCR CACNB1 CEP128 TXN EFCAB13 FRYL DCTN4 SLC9D1 METTL25B PROZ SPTBN1 NKAPD1 HNRNPD RANBP17 FAM227B NRAP MYOF COL11A2 CCDC171 NOM1 DBF4B NUP50 ABCA7
EMC7 XRCC6 MAN2B2 E4F1 PLXNB3 SACM1L HHIP SUMF2 CDK9 GGA2 KIF13A MMRN2 RNF125 SART1 TGM4

Disease: colon adenocarcinoma
A colon carcinoma that derives from epithelial cells of glandular origin.
Identifier: DOID:234
Synonyms: adenocarcinoma of colon; adenocarcinoma of the colon; colonic adenocarcinoma
Parent terms: is a colorectal adenocarcinoma; is a large intestine adenocarcinoma; is a colon carcinoma
Child terms with annotated genes: colon signet ring adenocarcinoma (1)
